MP:0000443 abnormal snout morphology
Mus musculus, Enrichr library MGI Mammalian Phenotype 2017

Set type: genes associated with a phenotype

Genes (48):
- Acan (aggrecan)
- Alkbh1 (alkB homolog 1, histone H2A dioxygenase)
- Arid5b (AT-rich interaction domain 5B)
- Bcl2 (B cell leukemia/lymphoma 2)
- Col2a1 (collagen, type II, alpha 1)
- Crebbp (CREB binding protein)
- Csf1 (colony stimulating factor 1 (macrophage))
- Cyb561 (cytochrome b-561)
- Daam2 (dishevelled associated activator of morphogenesis 2)
- Ddr2 (discoidin domain receptor family, member 2)
- Dlx5 (distal-less homeobox 5)
- Dlx6 (distal-less homeobox 6)
- Dsg3 (desmoglein 3)
- Egfr (epidermal growth factor receptor)
- Exoc3l2 (exocyst complex component 3-like 2)
- F7 (coagulation factor VII)
- Fes (Fes proto-oncogene, tyrosine kinase)
- Fgfr1 (fibroblast growth factor receptor 1)
- Fgfr3 (fibroblast growth factor receptor 3)
- Hipk2 (homeodomain interacting protein kinase 2)
- Hras (Hras proto-oncogene, GTPase)
- Hsp90aa1 (heat shock protein 90, alpha (cytosolic), class A member 1)
- Idua (iduronidase, alpha-L)
- Klhdc2 (kelch domain containing 2)
- Kras (Kras proto-oncogene, GTPase)
- Lmo4 (LIM domain only 4)
- Lrrk1 (leucine-rich repeat kinase 1)
- Ltbp1 (latent transforming growth factor beta binding protein 1)
- Nabp2 (nucleic acid binding protein 2)
- Nsun2 (NOL1/NOP2/Sun domain family member 2)
- Nxn (nucleoredoxin)
- Prdm16 (PR domain containing 16)
- Ptpn11 (protein tyrosine phosphatase, non-receptor type 11)
- Raf1 (Raf1 proto-oncogene, serine/threonine kinase)
- Rai1 (retinoic acid induced 1)
- Rere (arginine glutamic acid dipeptide (RE) repeats)
- Rhobtb3 (Rho-related BTB domain containing 3)
- Schip1 (schwannomin interacting protein 1)
- Setd5 (SET domain containing 5)
- Sirt1 (sirtuin 1)
- Slc25a21 (solute carrier family 25 (mitochondrial oxodicarboxylate carrier), member 21)
- Smoc1 (SPARC related modular calcium binding 1)
- St14 (suppression of tumorigenicity 14 (colon carcinoma))
- Tbx15 (T-box 15)
- Tgif1 (TGFB-induced factor homeobox 1)
- Tiparp (TCDD-inducible poly(ADP-ribose) polymerase)
- Twist2 (twist basic helix-loop-helix transcription factor 2)
- Wwp2 (WW domain containing E3 ubiquitin protein ligase 2)
